Organism: Homo sapiens
Source: Human Phenotype Ontology gene annotations

Genes with this phenotype in their diseases (3):
- DYM (dymeclin): Dyggve-Melchior-Clausen disease (ORPHA:239, occasional)
- SCARF2 (scavenger receptor class F member 2): Van den Ende-Gupta syndrome (ORPHA:2460, occasional); van den Ende-Gupta syndrome (OMIM:600920)
- LMX1B (LIM homeobox transcription factor 1 beta): nail-patella syndrome (OMIM:161200)

Phenotype: Glenoid fossa hypoplasia
Underdevelopment of the glenoid fossa, which is the cavity in the lateral part of the scapula which articulates with the head of the humerus.
Identifier: HP:0006633
Synonyms: Glenoid hypoplasia; Hypoplastic glenoid fossa
Parent terms: is a Abnormality of the glenoid fossa
